Alsahan-Harris syndrome
Homo sapiens, Alliance of Genome Resources disease annotations

A ciliopathy characterized by severe brain defects, including holoprosencephaly and anencephaly, ocular defects including microphthalmia/anophthalmia and cyclopia that has material basis in homozygous or compound heterozygous mutation in the TBC1D32 gene on chromosome 6q22.

Identifier: DOID:0070787
Synonyms: ALHAS
Parent terms: is a autosomal recessive disease; is a ciliopathy
Evidence codes: IAGP association of genotype and phenotype

Associated genes (1):
- TBC1D32 (TBC1 domain family member 32): implicated, IAGP
